# Charcot-Marie-Tooth disease X-linked dominant 6

Organism: Xenopus laevis
Source: Alliance of Genome Resources disease annotations
Evidence codes: IEA electronic annotation

A Charcot-Marie-Tooth disease X-linked that has material basis in mutation in the PDK3 gene on chromosome Xp22.

Associated genes (2):
- pdk3.L (pyruvate dehydrogenase kinase 3 L homeolog): implicated via orthology, IEA based on PDK3 (Hsa)
- pdk3.S (pyruvate dehydrogenase kinase 3 S homeolog): implicated via orthology, IEA based on PDK3 (Hsa)

Identifier: DOID:0110207
Synonyms: CHARCOT-MARIE-TOOTH NEUROPATHY, X-LINKED DOMINANT, 6; CMT6X; CMTX6; X-linked Charcot-Marie-Tooth disease type 6
Parent terms: is a Charcot-Marie-Tooth disease type X; is a X-linked dominant disease
